# autosomal recessive limb-girdle muscular dystrophy type 2K

Organism: Rattus norvegicus
Source: Rat Genome Database disease ontology annotations
Evidence codes: ISO sequence orthology

An autosomal recessive limb-girdle muscular dystrophy that has material basis in homozygous or compound heterozygous mutation in the gene encoding protein O-mannosyltransferase (POMT1).

Genes annotated directly (1):
- Pomt1 (protein-O-mannosyltransferase 1): ISO from OMIM; ISO from ClinVar PMID:12369018

Identifier: DOID:0110297
Synonyms: autosomal recessive limb-girdle muscular dystrophy 11; LGMD2K; LGMDR11; limb-girdle muscular dystrophy-dystroglycanopathy, type C1; limb-girdle muscular dystrophy-intellectual disability syndrome; limb-girdle muscular dystrophy, type 2K
Parent terms: is a autosomal recessive limb-girdle muscular dystrophy
